Organism: Danio rerio
Source: ZFIN single-gene phenotypes, by affected structure or process
Aspect: biological process

Genes whose perturbation gives this phenotype (11):
- f11r.1 (F11 receptor, tandem duplicate 1): (delayed) WT + MO2-f11r.1 ZDB-PUB-140815-5; (delayed) hzm7Et; y1Tg + MO2-f11r.1 ZDB-PUB-140815-5
- jam2a (junctional adhesion molecule 2a): (delayed) WT + MO1-jam2a ZDB-PUB-140815-5
- aplnrb (apelin receptor b): (process quality) y1Tg + MO1-aplnrb ZDB-PUB-150529-7; (arrested) aplnrb<mu270/mu270>; y1Tg ZDB-PUB-150529-7; (process quality) aplnrb<mu270/mu270>; y1Tg ZDB-PUB-150529-7; 1 more
- sec14l8 (SEC14-like lipid binding 8): (decreased occurrence) TU + MO3-sec14l8 ZDB-PUB-190410-5
- myo6a (myosin VIa): (disrupted) y1Tg + MO1-myo6a ZDB-PUB-100504-20
- tbxta (T-box transcription factor Ta): (process quality) tbxta<b160/b160>; y1Tg ZDB-PUB-150529-7; (arrested) tbxta<b160/b160>; y1Tg ZDB-PUB-150529-7
- apela (apelin receptor early endogenous ligand): (process quality) apela<zf439/zf439>; y1Tg ZDB-PUB-150529-7; (arrested) apela<zf439/zf439>; y1Tg ZDB-PUB-150529-7; (process quality) apela<zf439/+>; y1Tg ZDB-PUB-150529-7
- ecscr (endothelial cell surface expressed chemotaxis and apoptosis regulator): (delayed) AB/TU + MO2-ecscr ZDB-PUB-100126-5
- itgb1b (integrin subunit beta 1b): (process quality) ncv2Tg + MO1-itgb1b ZDB-PUB-190423-3; (process quality) itgb1b<mi371/mi371>; y1Tg ZDB-PUB-190423-3
- aplnra (apelin receptor a): (arrested) aplnra<mu296/mu296>; y1Tg ZDB-PUB-150529-7; (process quality) aplnra<mu296/mu296>; y1Tg ZDB-PUB-150529-7; (process quality) y1Tg + MO1-aplnra ZDB-PUB-150529-7
- noto (notochord homeobox): (process quality) noto<tk241/tk241>; y1Tg ZDB-PUB-150529-7; (arrested) noto<tk241/tk241>; y1Tg ZDB-PUB-150529-7

Phenotype: angioblast cell migration from lateral mesoderm to midline
The directed movement of angioblasts from the lateral mesoderm to the midline which occurs as part of the formation of the early midline vasculature.
Identifier: GO:0035479
Parent terms: is a angioblast cell migration
